Organism: Homo sapiens
Source: Harmonizome dataset GAD High Level Gene-Disease Associations
Set type: disease
Association: gene-disease associations curated from genetic association studies
Measurement: genetic association by data aggregation from genome-wide association and other genetic association studies

Genes (551):
CFH, HTRA1, MYOC, APOE, C2, CFB, CYP1B1, C3, OPTN, LOXL1, ABCA4, VEGFA, GSTM1, OPA1, MTHFR, TNF, GSTT1, TGFB1, F13B, SKIC2, PLEKHA1, ASPM, RHO, HLA-DRB1, NOS3,
IL1B, NOTCH4, IL10, TP53, CTLA4, HLA-DQB1, ACE, TLR4, SERPINF1, CRB1, IL1A, PAX6, AGPAT1, RPGR, IL6, ELOVL4, LIPC, SOD2, PON1, ADRB2, HLA-A, ADD3, USH2A, TYR, SERPING1,
IFNG, RP1, MMP9, F5, ATOH7, F2, HLA-B, XRCC1, SOX2, NDP, COL1A1, HLA-C, GSTP1, WHR1, ADRB1, OGG1, CDKN1A, RPE65, CYP1A1, MMP2, ERCC2, LUM, CX3CR1, HMCN1, FOXC1,
CRP, CCL2, PRPF31, RNF5, NR2E3, EFEMP1, IL1RN, RP2, FZD4, TLR3, TNXB, VSX1, HERC2, USH1G, USH1C, OTX2, GRM6, MTRR, EDN1, CXCL8, KIR2DS1, RB1, KIR2DS3, PITX2, NELFE,
SYN3, ICAM1, KIR3DS1, CPSF2, KIR2DS2, KIR3DL1, TIMP3, ABCA1, MMP3, RGR, CRX, MMP1, RDH12, CTNND2, ELN, COL8A2, COL8A1, CDH23, RAX, PDE6A, RS1, AKR1B1, OPTC, HFE, LTA,
MYO7A, NTF4, IGF1, PDE6B, ESR1, NAT2, LRP6, HGF, CCR2, TYRP1, SNHG32, CACNA1F, MTR, NYX, CCL5, CLU, KIR2DL1, KIR2DS4, ESR2, COG6, C5, TSHR, KDR, ABCC6, GALT,
C7, FAS, RASGRF1, SLC35A3, BTBD2, C4BPA, BANP, FKBPL, KIR2DL4, KIR2DL2, OPN1SW, KIR2DL3, SAG, RDH5, CST3, ADRB3, BEST1, TCF4, IL23R, FGF2, ROBO1, AGTR1, FSCN2, CABP4, GNAT1,
GUCY2D, SERPINE1, HERPUD1, GSTM3, CDKN2B, HIF1A, REN, KIR2DL5A, FBLN5, EPHX1, CDH1, MERTK, NR3C1, SLC45A2, MTMR8, COL2A1, AGT, DMPK, RLBP1, VLDLR, AIPL1, GUCA1A, KLF12, GUCA1B, ANGPT2,
GJA8, COL4A3, COL4A4, MSN, NRL, DXO, CRYBA1, MET, EDNRA, EPB41L4A, HTR1A, OCA2, F13A1, CNGB1, PARL, KIR3DL3, CYP2D6, KIR3DL2, LRAT, GART, DCN, CAV2, TULP1, HLA-DQA1, CETP,
NOS2, SOD1, OPA3, KIR2DS5, PCDH15, IL13, AKR1B10, GALK1, IMPDH1, CHST6, VAV2, PTPN22, BBS7, TLR2, IRF4, ZBTB14, RDX, TNFRSF1A, LRP1B, CD46, BBS2, BBS4, IL2, AGL, RERE,
TOMM34, ARL6, CXCL12, SUMO4, CKB, IL4, PAK5, SCN4A, NPHP1, CRYBA4, HLA-DRA, TF, PLCL1, BBS1, CARD10, COL4A5, CDCA7, C8B, SIX6, SIX3, C8A, SRSF5, SRSF3, AIP, ADCYAP1R1,
CHRNA4, RNF125, EGR1, NYAP2, IGF2, PRPH, CYP11B2, INHBC, AGTR2, SRSF9, MBL2, MAP2, ITGB2, MTHFD1, SLC4A11, SLC4A10, TENT4A, PTPRG, ITGB3, LTBP2, FGG, FGA, ELAVL4, LRP5, OSBP2,
HERC1, ABCB1, UCP2, FGB, NDUFS4, PRKAG3, DEFB1, SELE, ADRA2C, TRIM32, MIPEP, ADRA2B, FMOD, ADRA2A, ELOVL5, SEMA4F, IFNGR1, MASP2, DOK5, TTR, LAMB3, RDH8, SETBP1, LMX1B, SLC25A4,
MASP1, PPP3CA, TAP2, HPS4, HPS1, C3AR1, STAT2, ITGAM, SUCLG2, NFIB, ITGA2, ITGA2B, FKBP5, TAP1, GCNT2, PTPN12, MYH9, CAPN7, CMA1, POLG2, FKBP4, LAMB2, UNC119, F8, C1QTNF1,
C1QTNF5, CTRB1, ERCC6, CCR5, CHEK2, C9, MRPL2P1, SEMA3D, SEMA3A, TLR7, VAV3, RPGRIP1, FBN1, NCR3, A2M, OAT, LHX2, DCC, C6, HLA-F, OPN1MW, XRCC6, TIMP1, GPX1, CBS,
MRPS30, GJB6, CNGA3, CNGA1, IL1R1, MSH5, AIF1, NAT1, MYO18B, DLK1, DAOA, CSF2, EPHA2, CNGB3, ICOS, RORA, CYP46A1, P2RX7, ZP4, FBN2, SNTG1, CYP7A1, CRYAA, NPY, SCGB2A2,
PRPF8, MICA, SET, MGST1, PFKFB2, IL12A, PDCD1, FGF9, MAP2K1, BDNF, HP, APOF, EDNRB, CRYGA, CRYGB, CRYGC, CRYGD, EDIL3, CYP26A1, MPO, TCEAL1, SP4, XPA, CAV1, BMP4,
CAP2, TTC3, TTC8, TRAF2, PDGFRA, RBP3, MKKS, PADI1, AQP1, DAZAP1, GNB1, OPN1LW, CHRM1, TNMD, TGM2, ADRA1A, BCAS3, PARP1, LY6G5C, MFN2, MFN1, C4BPB, ALDH2, COL5A1, PAFAH1B1,
WRN, IRX1, APOA1, SPARC, CD36, TOPORS, ADAMTS17, NCAM2, RBP1, EPO, FADS1, POLG, LPL, PSEN2, PSEN1, ROM1, SNX16, LST1, NRG2, CACNA2D4, VTN, WT1, NPHS2, CDH11, VHL,
ATXN2, ATXN1, SCARB1, LAMC2, CD59, GJB2, REST, RIMS3, CSMD1, RIMS1, CHM, FRAT2, PAX3, PEX14, LAMC1, TNFRSF10A, CYP2E1, SERPINA3, MC4R, EPAS1, IL18, NPR1, ADAMTS7, ESRRG, UQCRFS1,
ALMS1, SNAPC5, FTO, MITF, DRD4, APBB1IP, SCGB1D1, PON2, FOXE3, SULT1A1, RARB, CDHR1, RFX5, MTA1, SPP1, BFAR, SLC14A2, COL18A1, LCT, ACTC1, KCNE3, CR1, NPPA, PMEL, ATP6V0A4,
IL4R, CALCRL, TTPA, APP, CR2, CA4, AMD1, TGFBI, PLEKHB1, MFAP2, CCT5, CYP1A2, HLA-DPB1, OLFM2, APEX1, VAMP8, VAMP5, MAT2B, PTGFR, AHR, CAT, CA1, HSPA1L, HSPA1A, TGFB2,
RREB1

Gene set: vision
